Organism: Caenorhabditis elegans
Source: WormBase phenotype annotations

Genes whose perturbation gives this phenotype (3):
- fhod-1 (FH1/FH2 domain-containing protein 3;FH1/FH2 domain-containing protein 3-like;Formin HOmology Domain): (allele) WBPaper00041258; (RNAi) WBPaper00041258
- tbx-9 (T-box transcription factor tbx-9): (allele) WBPaper00006477
- cyk-1 (WAPL domain-containing protein): (allele) WBPaper00041258; (RNAi) WBPaper00041258

Further genes annotated to more specific terms (25):
cwn-2, lam-2, madd-4, unc-51, unc-95, unc-54, unc-6, unc-5, unc-60, sem-5, unc-40, wve-1, gex-3, epi-1, lam-1, unc-97, unc-93, daf-28, gex-2, madd-2, unc-98, pat-2, unc-33, unc-73, clh-5

Phenotype: body wall cell development variant
Any variation in the progression of a body wall muscle cell over time, from initial commitment of the cell to a specific fate, to the fully functional differentiated cell compared to control.
Identifier: WBPhenotype:0000087
Parent terms: is a muscle cell development variant
Child terms with annotated genes: muscle arm development variant (25)
